# MP_ABNORMAL_DOUBLE_POSITIVE_T_CELL_MORPHOLOGY

Organism: Mus musculus
Source: MSigDB 2026.2.Mm, Mammalian Phenotype Ontology

any anomaly of the subset of T cells found in the thymus that express both CD4 and CD8

Members (138):
Ruvbl2, Esr1, Ptprc, Il2, Ptpn22, Bcl10, Twsg1, Asah1, Fos, Il2rb, Sla, Foxp3, Lck, Xrcc6, Pdia6, Tcf3, Bcl2l11, Ctla4, Pax1, Ikzf1, Bcl11b, Runx3, Sit1, Stk17b, Ets1,
Tnfsf12, Cbfb, Aff1, Lig4, Cyld, Rorc, Ccnd3, Mcl1, Il7r, Cd247, Ewsr1, Cadm1, Nfkbia, Rela, Tle4, St14, Was, Pole3, Nfkb2, Phf20, Htra2, Il6st, Zap70, Nfatc1, Irf1,
Ccr6, Mtor, Zbtb1, Lrrc8a, Traf2, Bcl2, Cd4, Rhoh, Cd3e, Hivep3, Vav1, Tpp2, E2f4, Rag1, Atm, Polg, Dck, Prkch, Kitl, Sash3, Tdp2, Dnmt3b, Lcp2, Dclre1c, Klf13,
Cdk6, Ctse, Cacnb4, Mdm2, Nlk, Cd8a, Ptcra, Hax1, E2f1, Cdkn2a, Rnf8, Sirt6, Cd79a, Pnp, Ncaph2, Ptpn2, Msi2, Cd40lg, Cd7, Prkdc, Cux1, Cd5l, Col10a1, Nudcd3, Zbtb7b,
Cyrib, Parl, Dnajc11, Rag2, Cd59a, Slc39a3, Id3, Traf3, Zeb1, Cd5, Mmp19, Nckap1l, Ctsd, Ciita, Pla2g6, Rasgrp1, Itpkb, Gata3, Il2rg, Spi1, Lat, Tcf12, Foxn1, Traf3ip3, Bmi1,
Bhlhe40, Runx1, Arid5b, Cxcr4, Psme3, Tcf7, Themis, Lama2, Ccr9, Kmt2e, Sgpl1, Dsg3, Copa

Exact source: MP:0002408
